Relations of Homo sapiens BLM in curated interaction databases, through Pathway Commons

BLM interacts with ABT1 (BioGRID) [PMID 33961781]; ADARB1 (BioGRID) [PMID 32433965]; AIPL1 (IntAct/BioGRID) [PMID 27173435, 33961781]; ANOS1 (BioGRID) [PMID 33961781]; APBB1 (BioGRID) [PMID 23572515]; APEX1 (BioGRID) [PMID 34079125]; APOBEC3C (BioGRID) [PMID 33961781]; ARL16 (BioGRID) [PMID 35844135]; ARL4D (BioGRID) [PMID 35844135]; ASF1A (BioGRID) [PMID 34079125]; ATM (BioGRID/HPRD) [PMID 10783165, 11877377, 12034743, 29523790]; ATR (BioGRID) [PMID 14729972]; ATRX (BioGRID) [PMID 19671661, 34780483]; BMPR2 (IntAct) [PMID 15188402]; BRCA1 (IntAct/BioGRID/HPRD) [PMID 10783165, 11877377, 25084169, 26831064, 29656893]; BRD4 (BioGRID) [PMID 32416067]; BRIP1 (IntAct/BioGRID) [PMID 21240188, 24895130]; CAND1 (IntAct/BioGRID) [PMID 21145461]; CASP3 (BioGRID/HPRD) [PMID 11470874]; CASP8 (IntAct/BioGRID) [PMID 26496610]; CBX3 (BioGRID) [PMID 34079125]; CENPA (BioGRID) [PMID 34079125]; CENPS (BioGRID) [PMID 20347428, 20347429, 24699063]; CENPX (BioGRID) [PMID 20347428]; CEP43 (IntAct/BioGRID) [PMID 27173435].
BLM interacts with CHAF1A (BioGRID/HPRD) [PMID 15143166]; CHCHD1 (BioGRID) [PMID 32877691]; CHEK1 (BioGRID/HPRD) [PMID 15364958]; COIL (BioGRID) [PMID 34079125]; COPS5 (IntAct/BioGRID) [PMID 21145461]; CORO7 (IntAct/BioGRID) [PMID 26496610]; COX15 (IntAct/BioGRID) [PMID 29128334]; DHX40 (BioGRID) [PMID 34079125]; DHX8 (BioGRID) [PMID 34079125]; DMC1 (HPRD) [PMID 11950880]; DNA2 (BioGRID) [PMID 31153714]; DNAJB1 (BioGRID) [PMID 33957083]; DVL2 (BioGRID) [PMID 34299191]; DYNLL1 (BioGRID) [PMID 30464262]; DYNLT1 (BioGRID) [PMID 26638075]; ECT2 (BioGRID) [PMID 32929379]; EGFR (BioGRID) [PMID 24797263]; EGLN3 (IntAct/BioGRID) [PMID 26972000]; EIF3E (IntAct/BioGRID) [PMID 26496610]; EIF4A3 (BioGRID) [PMID 23084401]; ERCC6L (IntAct) [PMID 20360068]; ERI1 (IntAct) [PMID 26496610]; ESR1 (IntAct/BioGRID) [PMID 31527615]; ESR2 (BioGRID) [PMID 29509190]; ETAA1 (BioGRID) [PMID 27723720].
BLM interacts with ETV3 (IntAct/BioGRID) [PMID 35140242]; EXO1 (IntAct/DIP/BioGRID) [PMID 18971343, 24705021, 31153714]; FAAP100 (BioGRID) [PMID 22343915]; FAN1 (BioGRID) [PMID 25135477]; FANCA (IntAct/BioGRID) [PMID 12724401, 12973351, 22343915, 22705371, 23509288]; FANCD2 (BioGRID/HPRD) [PMID 15257300, 25135477, 31180492]; FANCG (BioGRID) [PMID 12724401]; FANCM (IntAct/BioGRID) [PMID 16116422, 20064461, 20347428, 23509288, 24699063]; FBXO38 (BioGRID) [PMID 30804394]; FBXW7 (BioGRID) [PMID 23750012, 30044990]; FEN1 (IntAct/BioGRID/HPRD) [PMID 14688284, 16326861]; FHIP1B (IntAct) [PMID 34882091]; FLT1 (IntAct/BioGRID) [PMID 35384245]; FOXP1 (IntAct/BioGRID) [PMID 25609649]; GNL2 (BioGRID) [PMID 33961781]; GRHL1 (IntAct) [PMID 35013237]; H2AC11 (BioGRID) [PMID 33961781]; H2AC13 (BioGRID) [PMID 33961781]; H2AC15 (BioGRID) [PMID 33961781]; H2AC16 (BioGRID) [PMID 33961781]; H2AC17 (BioGRID) [PMID 33961781]; H2AC4 (BioGRID) [PMID 27248496]; H2AC8 (BioGRID) [PMID 27248496]; H2AX (BioGRID/HPRD) [PMID 15364958, 29523790]; H2BC10 (BioGRID) [PMID 34079125].
BLM interacts with H2BC21 (BioGRID) [PMID 35271311]; H2BC4 (BioGRID) [PMID 34079125]; H2BC6 (BioGRID) [PMID 34079125]; H2BC7 (BioGRID) [PMID 34079125]; H2BC8 (BioGRID) [PMID 34079125]; H3-3A (BioGRID) [PMID 36089195]; H3-3B (BioGRID) [PMID 36089195]; H3C1 (IntAct/BioGRID) [PMID 29568061, 34079125, 36089195]; H3C10 (IntAct/BioGRID) [PMID 29568061, 34079125, 36089195]; H3C11 (IntAct/BioGRID) [PMID 29568061, 34079125, 36089195]; H3C12 (IntAct/BioGRID) [PMID 29568061, 34079125, 36089195]; H3C2 (IntAct/BioGRID) [PMID 29568061, 34079125, 36089195]; H3C3 (IntAct/BioGRID) [PMID 29568061, 34079125, 36089195]; H3C4 (IntAct/BioGRID) [PMID 29568061, 34079125, 36089195]; H3C6 (IntAct/BioGRID) [PMID 29568061, 34079125, 36089195]; H3C7 (IntAct/BioGRID) [PMID 29568061, 34079125, 36089195]; H3C8 (IntAct/BioGRID) [PMID 29568061, 34079125, 36089195]; H4C1 (BioGRID) [PMID 30804502]; H4C11 (BioGRID) [PMID 30804502]; H4C12 (BioGRID) [PMID 30804502]; H4C13 (BioGRID) [PMID 30804502]; H4C14 (BioGRID) [PMID 30804502]; H4C15 (BioGRID) [PMID 30804502]; H4C16 (BioGRID) [PMID 30804502]; H4C2 (BioGRID) [PMID 30804502].
BLM interacts with H4C3 (BioGRID) [PMID 30804502]; H4C4 (BioGRID) [PMID 30804502]; H4C5 (BioGRID) [PMID 30804502]; H4C6 (BioGRID) [PMID 30804502]; H4C8 (BioGRID) [PMID 30804502]; H4C9 (BioGRID) [PMID 30804502]; HERC2 (BioGRID) [PMID 30279242]; HIF1AN (IntAct/BioGRID) [PMID 26972000]; HNF4A (IntAct/BioGRID) [PMID 35140242]; HPS5 (IntAct/BioGRID) [PMID 26496610]; HSP90AA1 (BioGRID) [PMID 19329795]; INTS3 (IntAct) [PMID 28506294]; JUN (BioGRID) [PMID 23750012, 30044990]; KIF14 (BioGRID) [PMID 31586073]; KIF20A (BioGRID) [PMID 31586073]; KLF12 (IntAct/BioGRID) [PMID 35140242]; KLF15 (IntAct/BioGRID) [PMID 35140242]; KLF16 (IntAct/BioGRID) [PMID 35140242]; KLF9 (IntAct/BioGRID) [PMID 35140242]; KRR1 (BioGRID) [PMID 33961781]; LHX1 (IntAct/BioGRID) [PMID 35140242]; LHX2 (IntAct/BioGRID) [PMID 35140242]; LHX6 (IntAct/BioGRID) [PMID 35140242]; MAGEB2 (BioGRID) [PMID 33961781]; MAGOH (BioGRID) [PMID 23084401].
BLM interacts with MAP4 (BioGRID) [PMID 35271311]; MCM3AP (IntAct/BioGRID) [PMID 26496610]; MCRS1 (BioGRID) [PMID 15829507]; MECP2 (IntAct/BioGRID) [PMID 28514442, 33961781]; MIB1 (BioGRID) [PMID 24239288, 30044990]; MIF (BioGRID) [PMID 35271311]; MIOS (IntAct/BioGRID) [PMID 27173435]; MLH1 (BIND/BioGRID/HPRD) [PMID 10783165, 11325959, 11470874, 11691925, 11877377, 12724401 and 3 more]; MRE11 (IntAct/BioGRID/HPRD) [PMID 10783165, 11877377, 28506294, 29523790, 35831314]; MRPL3 (IntAct) [PMID 26496610]; MSH2 (BioGRID/HPRD) [PMID 10783165, 11877377, 15064730, 35831314]; MSH4 (HPRD) [PMID 11950880]; MSH6 (BioGRID/HPRD) [PMID 10783165, 11877377, 15064730, 35831314]; MX1 (BioGRID/HPRD) [PMID 11716541]; MYB (IntAct/BioGRID) [PMID 35140242]; MYC (BioGRID) [PMID 23750012, 29467282, 30415952, 36424410]; NABP2 (IntAct) [PMID 28506294]; NBN (BioGRID/HPRD) [PMID 10783165, 11877377, 29523790, 35831314]; NEK11 (BioGRID) [PMID 24239288]; NEK4 (IntAct/BioGRID) [PMID 27173435]; NHLH1 (IntAct/BioGRID) [PMID 35140242]; NIFK (BioGRID) [PMID 34079125]; NLE1 (BioGRID) [PMID 37689310]; NOP56 (BioGRID) [PMID 34079125]; NUP43 (BioGRID) [PMID 37689310].
BLM interacts with NUP50 (BioGRID) [PMID 34079125]; PARP1 (BioGRID) [PMID 24239288, 34079125]; PAX5 (BioGRID) [PMID 25609649]; PAXIP1 (BioGRID) [PMID 17500065, 35831314]; PDE5A (IntAct/BioGRID) [PMID 27173435]; PHF8 (BioGRID) [PMID 27183383]; PLEKHA4 (BioGRID) [PMID 31091453]; PLK1 (IntAct/DIP) [PMID 16864798]; PML (BioGRID) [PMID 34795231]; POLR1E (BioGRID) [PMID 34079125]; POLR1G (BioGRID) [PMID 34079125]; POP7 (IntAct) [PMID 26496610]; PPM1H (IntAct/BioGRID) [PMID 27880917]; PRICKLE3 (IntAct) [PMID 26496610]; PRKN (BioGRID) [PMID 35509820]; PSMB1 (BioGRID) [PMID 35271311]; PSMD3 (BioGRID) [PMID 15829507]; PSME3IP1 (IntAct/BioGRID) [PMID 26496610]; PWP1 (BioGRID) [PMID 24239288]; RAD50 (BioGRID/HPRD) [PMID 10783165, 11877377, 25084169, 29523790, 35831314]; RAD51 (BIND/IntAct/DIP/BioGRID/HPRD) [PMID 11278509, 11309417, 12606585, 15064730, 17984114, 18562274 and 3 more]; RAD51D (IntAct/BioGRID/HPRD) [PMID 12975363]; RBBP5 (BioGRID) [PMID 37689310]; RBBP8 (BioGRID) [PMID 36092721]; RBM25 (IntAct) [PMID 26496610].
BLM interacts with RBM3 (BioGRID) [PMID 35271311]; RFC1 (BioGRID/HPRD) [PMID 10783165, 11877377, 35831314]; RFC4 (BioGRID) [PMID 35831314]; RIF1 (IntAct/BioGRID) [PMID 20711169, 23509288, 35271311]; RMI1 (IntAct/DIP/BioGRID/HPRD) [PMID 15775963, 20064461, 20360068, 20711169, 20826341, 20826342 and 5 more]; RMI2 (IntAct/DIP/BioGRID) [PMID 20711169, 20826341, 20826342, 23509288, 26186194, 28514442 and 3 more]; RNF4 (BioGRID) [PMID 29180619, 34868226]; RNF8 (BioGRID) [PMID 23708797, 29523790]; RNGTT (BioGRID) [PMID 29395067]; RPA1 (IntAct/BioGRID/HPRD) [PMID 2159011, 10825162, 11950880, 12181313, 12724401, 15775963 and 8 more]; RPA2 (IntAct/BioGRID) [PMID 12724401, 15775963, 24126761, 24332808, 28506294, 30279242 and 1 more]; RPA3 (IntAct/BioGRID) [PMID 12724401, 15775963, 24126761, 24332808, 30279242, 35831314]; RPL19 (BioGRID) [PMID 33961781]; RPL26L1 (BioGRID) [PMID 33961781]; RPL27A (BioGRID) [PMID 33961781]; RPL31 (BioGRID) [PMID 34079125]; RPS13 (BioGRID) [PMID 33961781]; RPS16 (BioGRID) [PMID 33961781]; RPS24 (BioGRID) [PMID 34079125]; RPS27 (IntAct/DIP) [PMID 16864798]; RPS6 (BioGRID) [PMID 34079125]; SF3B2 (BioGRID) [PMID 19329795]; SHLD2 (IntAct) [PMID 29789392]; SIRT6 (BioGRID) [PMID 34244565]; SIRT7 (BioGRID) [PMID 22586326].
BLM interacts with SLX4 (BioGRID) [PMID 37071664]; SMC1A (HPRD) [PMID 11877377]; SMC5 (IntAct) [PMID 36373674]; SNAI1 (BioGRID) [PMID 29331416]; SNRNP40 (BioGRID) [PMID 37689310]; SNW1 (IntAct/BioGRID) [PMID 20467437]; SPIDR (IntAct/BioGRID) [PMID 23509288]; SRP14 (BioGRID) [PMID 35271311]; SRP9 (BioGRID) [PMID 35271311]; SUMO1 (BioGRID) [PMID 16524884]; SUMO2 (BioGRID/HPRD) [PMID 16524884, 16620772]; SUMO3 (HPRD) [PMID 16620772]; SYN1 (BioGRID) [PMID 15829507]; TCTE1 (IntAct) [PMID 26638075]; TEP1 (BioGRID) [PMID 19329795]; TERF1 (IntAct/BioGRID/HPRD) [PMID 15229185]; TERF2 (BIND/IntAct/BioGRID/HPRD) [PMID 12181313, 15229185, 19329795]; TERF2IP (BioGRID) [PMID 34079125]; TIPARP (BioGRID) [PMID 35439318]; TOP2A (BioGRID) [PMID 19329795]; TOP3A (BIND/IntAct/DIP/BioGRID/HPRD) [PMID 10734115, 10825162, 11406610, 11470874, 12724401, 15775963 and 9 more]; TOPBP1 (BioGRID) [PMID 24239288, 30295604]; TP53 (BIND/IntAct/BioGRID/HPRD) [PMID 11399766, 11781842, 12080066, 12606585, 15064730, 15364958 and 6 more]; TP53BP1 (IntAct/BioGRID/HPRD) [PMID 15364958, 17984114, 29656893, 35831314]; TRIM49 (BioGRID) [PMID 23708797].
BLM interacts with TTC31 (IntAct) [PMID 26496610]; UBE2I (BioGRID) [PMID 15829507]; UIMC1 (IntAct/BioGRID) [PMID 23708797]; UPF2 (BioGRID) [PMID 15231747]; USP37 (BioGRID) [PMID 34606619]; UTP4 (BioGRID) [PMID 34079125]; WRN (BIND/IntAct/BioGRID/HPRD) [PMID 11919194]; XRCC2 (IntAct/BioGRID/HPRD) [PMID 12975363]; XRCC4 (BioGRID) [PMID 29523790]; XRCC6 (BioGRID) [PMID 30585729]; ZBTB44 (BioGRID) [PMID 33961781]; ZMYM2 (BioGRID) [PMID 32891193]; ZNF330 (BioGRID) [PMID 34079125]; ZNF467 (BioGRID) [PMID 33961781]; ZNF512 (IntAct/BioGRID) [PMID 28514442, 33961781]; ZUP1 (BioGRID) [PMID 29576527].
BLM is affected by magnesium(2+) (IntAct) [PMID 14681455, 24984776]; zinc(2+) (IntAct) [PMID 14681455, 24984776].
BLM is in a complex with ATM (CORUM) [PMID 10783165]; BRCA1 (CORUM) [PMID 10783165]; FANCA (CORUM) [PMID 12724401, 12973351]; FANCB (CORUM) [PMID 12724401]; FANCC (CORUM) [PMID 12724401, 12973351]; FANCE (CORUM) [PMID 12724401, 12973351]; FANCF (CORUM) [PMID 12724401, 12973351]; FANCG (CORUM) [PMID 12724401, 12973351]; FANCL (CORUM) [PMID 12724401, 12973351]; MLH1 (CORUM) [PMID 10783165, 12724401]; MRE11 (CORUM) [PMID 10783165, 17500065]; MSH2 (CORUM) [PMID 10783165, 15064730]; MSH6 (CORUM) [PMID 10783165, 15064730]; NBN (CORUM) [PMID 10783165, 17500065]; PAXIP1 (CORUM) [PMID 17500065]; RAD50 (CORUM) [PMID 10783165, 17500065]; RAD51 (CORUM) [PMID 15064730]; RAD51D (CORUM) [PMID 12975363]; RFC1 (CORUM) [PMID 10783165]; RFC2 (CORUM) [PMID 10783165]; RFC4 (CORUM) [PMID 10783165]; RMI1 (IntAct/CORUM) [PMID 12724401, 14681455, 15775963, 24984776]; RMI2 (IntAct) [PMID 14681455, 24984776]; RPA1 (CORUM) [PMID 12724401, 12973351, 15775963]; RPA2 (CORUM) [PMID 12724401, 12973351, 15775963].
BLM is in a complex with RPA3 (CORUM) [PMID 12724401, 12973351, 15775963]; TBPL1 (CORUM) [PMID 12444098]; TERF2 (CORUM) [PMID 12768206]; TOP3A (IntAct/CORUM) [PMID 10734115, 12724401, 12973351, 14681455, 15775963, 24984776]; TP53 (CORUM) [PMID 15064730]; TP53BP1 (CORUM) [PMID 17500065]; XRCC2 (CORUM) [PMID 12975363].